Organism: Danio rerio
Source: FishEnrichr library GO Biological Process 2018
Set type: genes annotated to a Gene Ontology biological process

Genes (38):
atl1 bambia ccn6 chrd churc1 igfbp3 il17rd inppl1a ldb2a lemd3 nog1 nog2 nog3 nog5 nup62l pnpla6 rargb scube2 skia skib skila skilb skor1a skor1b skor2
slc33a1 smad6a smurf1 smurf2 sparta spartb spry1 spry2 spry4 supt5h szl zeb2a zmynd11

Set: negative regulation of cellular response to growth factor stimulus (GO:0090288)
